ARHGEF7
Homo sapiens, miEAA, NPInter mature

microRNAs (38):
hsa-miR-1178-3p, hsa-miR-1236-3p, hsa-miR-1252-5p, hsa-miR-1257, hsa-miR-1282, hsa-miR-134-5p, hsa-miR-135a-5p, hsa-miR-135b-3p, hsa-miR-138-2-3p, hsa-miR-181a-3p, hsa-miR-181b-5p, hsa-miR-181c-3p, hsa-miR-181d-5p, hsa-miR-1914-3p, hsa-miR-222-3p, hsa-miR-224-3p, hsa-miR-3182, hsa-miR-328-3p, hsa-miR-370-3p, hsa-miR-4262, hsa-miR-4288, hsa-miR-4290, hsa-miR-490-3p, hsa-miR-522-3p, hsa-miR-542-3p,
hsa-miR-543, hsa-miR-572, hsa-miR-574-3p, hsa-miR-602, hsa-miR-607, hsa-miR-632, hsa-miR-642a-5p, hsa-miR-660-5p, hsa-miR-670-3p, hsa-miR-7-1-3p, hsa-miR-7-2-3p, hsa-miR-99a-3p, hsa-miR-99b-3p
